Organism: Mus musculus
Source: miEAA, GO Annotations indirect mature

microRNAs (21):
- mmu-miR-466o-3p
- mmu-miR-466e-5p
- mmu-miR-466d-5p
- mmu-miR-500-3p
- mmu-miR-1943-5p
- mmu-miR-501-3p
- mmu-miR-466m-3p
- mmu-miR-185-5p
- mmu-miR-466p-5p
- mmu-miR-466k
- mmu-miR-17-5p
- mmu-miR-3473a
- mmu-miR-882
- mmu-miR-466q
- mmu-miR-466l-5p
- mmu-miR-466i-5p
- mmu-miR-883b-5p
- mmu-miR-1187
- mmu-miR-425-5p
- mmu-miR-466n-3p
- mmu-miR-466a-5p

microRNA set: manganese ion transmembrane transport (GO:0071421)
